zinc efflux antiporter activity
Pseudomonas aeruginosa PAO1, Gene Ontology annotations

Enables the transfer of a zinc ion or zinc ions from the inside of the cell to the outside of the cell across a membrane according to the reaction H+(out) + Zn2+(in) = H+(in) + Zn2+(out). The activity is driven by proton motive force.

Identifier: GO:0015341
Parent terms: is a zinc:proton antiporter activity
Aspect: molecular function
Evidence codes: IBA biological aspect of ancestor

Genes annotated directly (1):
- PA3963 (transporter): enables, IBA
